Organism: Homo sapiens
Source: Harmonizome dataset GO Biological Process Annotations 2025
Set type: biological process
Association: gene-biological process associations from curated gene annotations
Measurement: association by literature curation

Genes (60):
ACER1 ADCY1 ADCY8 ADD1 ADGRV1 AKR1C3 ALOX15 ALOX5AP ASPH BRAF CAMK2D CAPN3 CHP2 CLIC4 CPNE1 CPNE2 CPNE3 CPNE4 CPNE5 CPNE6 CPNE7 CPNE8 CPNE9 CRHBP DPEP1
ECT2 GUCA1ANB-GUCA1A HPCA IQGAP1 ITPKA ITPKB ITPKC KCNH1 LCE1D LGMN MCOLN1 MEF2A MEF2C MICU1 MICU2 MICU3 NEUROD2 NLGN1 NRXN1 PEDS1 PLCG2 PPIF PRKAA1 PRKAA2 PRKD2
RASA4 RASGRP2 RYR1 RYR3 SCN5A SLC25A24 SMPD1 SYT1 TRPM2 WNT5A

Gene list: cellular response to calcium ion
Any process that results in a change in state or activity of a cell (in terms of movement, secretion, enzyme production, gene expression, etc.) as a result of a calcium ion stimulus. (Gene Ontology, GO_0071277)
Link: http://amigo.geneontology.org/amigo/term/GO:0071277
